# AORTIC VALVE DISEASE 2

Organism: Homo sapiens
Source: Enrichr library DisGeNET
Set type: genes associated with a disease
Resource: https://www.disgenet.org

Genes (20):
- ACAN (aggrecan)
- ACE2 (angiotensin converting enzyme 2)
- ACTA2 (actin alpha 2, smooth muscle)
- AXIN1 (axin 1)
- B3GAT3 (beta-1,3-glucuronyltransferase 3)
- ENG (endoglin)
- FGF8 (fibroblast growth factor 8)
- FN1 (fibronectin 1)
- GATA5 (GATA binding protein 5)
- GATA6 (GATA binding protein 6)
- LBX1 (ladybird homeobox 1)
- MATR3 (matrin 3)
- MIR195 (microRNA 195)
- NKX2-5 (NK2 homeobox 5)
- NOTCH1 (notch receptor 1)
- PDIA2 (protein disulfide isomerase family A member 2)
- SMAD6 (SMAD family member 6)
- TBX5 (T-box transcription factor 5)
- TGFB1 (transforming growth factor beta 1)
- TGFBR2 (transforming growth factor beta receptor 2)
